# CL1-1

Organism: Homo sapiens
Source: Enrichr library DepMap WG CRISPR Screens Sanger CellLines 2019
Set type: genes whose CRISPR knockout reduces the fitness of a cancer cell line
Resource: https://depmap.org/

Genes (344):
ACAT1, ACAT2, ACIN1, ACO2, ACSL5, ACTR1A, ACTR3, ACTR8, ACVR2A, AGA, AGL, AHCY, AKTIP, ALG10B, AMY1B, AMZ2, ANKRD11, ANKRD36, ANLN, AP1S2, ARHGAP11B, ARL3, ASH2L, ATG4C, ATP5PB,
ATP5PO, AZI2, BAK1, BIRC8, BLM, BMI1, BOLA3, BORA, BPTF, BRMS1L, BTAF1, C1D, C6orf62, CAND1, CBX3, CCNB1, CCNC, CCNE2, CCNF, CDH10, CDK12, CENATAC, CENPQ, CENPU, CFAP20,
CFL1, CFLAR, CHI3L2, CHMP5, CIMAP3, CIT, CKS2, CLASRP, CMC1, CMTR1, CNOT1, COMMD6, COX4I1, CSTA, CSTPP1, CTAGE1, CTNNB1, CTU1, CUL1, CXXC1, CYCS, CYP2C18, CYP2C8, DDA1, DDX1,
DDX51, DEFB103B, DEFB123, DEFB128, DHPS, DLD, DNAAF10, DNAAF5, DNAJC11, DNM1L, DPAGT1, DPF2, DPPA3, DSG2, EIF4E2, EIF4G2, ELOVL4, ERI1, ERLIN1, ERLN, ETFRF1, F9, FAAP24, FAM204A, FAM25A,
FAM50A, FAM91A1, FGFR1OP2, FNBP4, FNTB, FTH1, GABPB1, GCNT3, GEN1, GFER, GLE1, GMNN, GNA14, GPBP1L1, GTF2H2, GTF3C3, GTF3C4, GTF3C5, GYPE, GZMH, H2AC12, H2AZ1, H2BC21, HBS1L, HGS,
HMGN4, HMGN5, HMHB1, HNRNPA1, HNRNPA2B1, HNRNPM, HSBP1, HSP90B1, HSPD1, IDE, IDH3A, IDI1, IFNE, IFNGR1, IL18, IL7, INSL5, ISCA1, ISY1-RAB43, KAT7, KCTD10, KDELR3, KDSR, KLF5, KMT5B,
KPNA2, KRAS, KRT8, KRTAP12-4, KRTAP19-6, LARP1B, LOC81691, LRRC37A3, LSM10, LYRM7, MAPK1, MCPH1, MEAF6, MED12, MED19, MED29, MED8, MIX23, MMS19, MNAT1, MRPL11, MRPL4, MRPL50, MRPS35, MRPS5,
MRPS9, MTERF4, MTRF1, MYH9, NDUFA11, NDUFA5, NDUFAF2, NDUFS5, NFRKB, NFYA, NFYB, NHLRC2, NMT1, NOC4L, NSMCE3, NSMCE4A, NUDCD3, NUP42, NXT1, ODF1, OGDH, ORC5, PAXBP1, PCDHA12, PDCL2,
PDCL3, PDSS1, PGBD3, PHF10, PIH1D1, PIK3CB, PIK3R4, PLA2G10, PNISR, POC1B-GALNT4, POLR1E, POLR2M, POLRMT, POM121, POT1, PPAT, PPIE, PPIL1, PPP6R3, PRB1, PRP4K, PSMG1, PTMS, PUM1, QRSL1,
RALBP1, RAP1B, RARS2, REDIC1, RMI1, RNASE12, RNASEK, RNF4, RPL29, RPN1, RPS19BP1, RRAGC, RTCB, RTEL1, RTRAF, S100A10, SCGB1C1, SDHB, SFSWAP, SFTA2, SKA3, SKAP2, SLC1A1, SLC25A38, SLC25A5,
SLC39A10, SLC4A7, SMAGP, SMG7, SMS, SNAP23, SNRPC, SOD2, SPATA4, SPRR1B, SPRR2G, SRP72, SRRD, SRSF6, ST3GAL6, STN1, SUPT20H, SUPT4H1, SUZ12, TADA2B, TAF13, TAF1D, TAF2, TAF6L, TAF8,
TAS2R50, TBCC, TBP, TCEAL7, TCERG1, TDP2, TFDP1, THG1L, THRAP3, TIMM22, TLK2, TMEM168, TMEM216, TMEM242, TMEM258, TMEM71, TMSB15A, TOE1, TOMM20, TOMM7, TOR1AIP2, TP53BP1, TPRKB, TPTE2, TRA2B,
TRMT11, TRPM7, TSEN34, TTF1, TUFM, TVP23C-CDRT4, UBA5, UBE2D2, UBE2N, UBE2Q2, UBE2W, UFSP2, UQCRB, UQCRH, USP36, USP8, VCX, VCX2, VMA22, VPS13D, VPS37A, VTI1B, WAC, WDR24, WDR93,
XIAP, XRN1, YAP1, YWHAE, YY1, ZC3H13, ZC3H18, ZFP3, ZMAT5, ZNF30, ZNF527, ZNF567, ZNF670, ZNF681, ZNF69, ZNF763, ZNF780A, ZNF813, ZRSR2
